# arachidonate metabolite production involved in inflammatory response

Organism: Mus musculus
Source: Gene Ontology annotations
Aspect: biological process
Evidence codes: IEA electronic annotation; ISO sequence orthology

The synthesis or release of products of arachidonic acid metabolism following a stimulus as part of an inflammatory response, resulting in an increase in their intracellular or extracellular levels.

Genes annotated directly (1):
- Fads2 (fatty acid desaturase 2): involved in, ISO; IEA

Further genes annotated to more specific terms (4):
- Alox5ap (arachidonate 5-lipoxygenase activating protein)
- Alox5 (arachidonate 5-lipoxygenase)
- Camp (cathelicidin antimicrobial peptide)
- Ephx2 (epoxide hydrolase 2, cytoplasmic)

Identifier: GO:0002538
Synonyms: arachidonic acid metabolite production involved in inflammatory response; production of arachidonic acid metabolites involved in inflammatory response
Parent terms: is a production of molecular mediator involved in inflammatory response
Child terms with annotated genes: prostaglandin production involved in inflammatory response (2); leukotriene production involved in inflammatory response (2)
